Organism: Mus musculus
Source: miEAA, NPInter mature

microRNAs (2):
mmu-miR-6240, mmu-miR-155-5p

microRNA set: Tspan14
